tRNA (cytidine-N5)-methyltransferase activity
Dictyostelium discoideum, Gene Ontology annotations

Catalysis of the reaction: a cytidine in tRNA + S-adenosyl-L-methionine = a 5-methylcytidine in tRNA + S-adenosyl-L-homocysteine + H+. This modification can occur on several residues, including cytidine(34), cytidine(40), cytidine(48), and cytidine(49).

Identifier: GO:0016428
Synonyms: tRNA (cytidine-5-)-methyltransferase activity; tRNA (cytosine-5-)-methyltransferase activity
Parent terms: is a tRNA (cytidine) methyltransferase activity
Aspect: molecular function
Evidence codes: IBA biological aspect of ancestor; IDA direct assay; IEA electronic annotation

Genes annotated directly (2):
- dnmA (DNA -methyltransferase): enables, IDA PMID:24711368; IDA PMID:26424849; IBA
- DDB_G0295715 (NOL1/NOP2/Sun family protein): enables, IEA; IBA
